Gene list: asymmetric
Species: Homo sapiens
Database: Harmonizome dataset GeneRIF Biological Term Annotations
Set type: biological term
Association: gene-biological term associations from literature-supported statements describing functions of genes
Measurement: association by literature curation

Genes (156):
ACAT1, ADCY5, ADIPOQ, AGO2, AHSP, AKT1, ALAD, ALDH2, AOC1, APLN, ATP5PF, BCO1, BCO2, CA2, CALCA, CALCRL, CARM1, CASP3, CBS, CD209, CD46, CD69, CDH1, CENPA, CFTR,
CHTOP, CKB, CLEC5A, COQ10A, CPAP, CRP, CSNK2A1, CSNK2B, CXCR4, DDAH1, DDAH2, DLG1, DUS2, EGFR, EPHA2, EPO, ERBB3, ESR1, F2R, FADD, FAS, FBXO11, FBXO44, FEN1, FGF10,
FGF2, FGFR2, FLNC, FPR2, FUS, GABRA1, GABRB2, GABRG2, GARS1, GDF5, GHR, GJA1, GJB2, GPSM2, GRN, HOPX, HSP90AA1, IAPP, IFT57, IL18, IL20, IL20RA, IL20RB, IL6, INS,
ITGB3, KDM1A, L3MBTL2, LCN1, LIN7C, MAPK14, MAPK8, MAPT, MARK2, MID1, MIF, MLH1, MPO, MPP7, MPZ, MTM1, MYH9, NFYB, NONO, NOS3, NPPB, NPR1, NPR2, OLR1, PACSIN1,
PAFAH1B1, PCBP1, PDCL2, PDK3, PIM1, PITX1, PITX2, PLAT, PMS2, PPP4C, PRKG1, PRMT1, PRMT6, PRMT8, PRPF19, PRPS1, PSPC1, PTGS2, PTH, PTRH1, PTX3, RAMP1, RAN, RBP4, RIOX1,
RXRA, S100A13, S100A2, S100A4, S100A7A, SEPTIN9, SERPINF1, SF1, SIRT1, SKP1, SLC22A4, SLC7A1, SMN1, SMNDC1, SRP19, SRY, TGFB1, TLR4, TNF, TP53, TPI1, TRIM3, TSN, TSNAX, TXNL4B,
U2AF2, VCAM1, VDAC1, VIM, VRK1, VRK2
